Set: nuclear stress granule
Species: Homo sapiens
Database: Harmonizome dataset GO Cellular Component Annotations 2025
Description: A dense aggregation in the nucleus composed of proteins and RNAs that appear when the cell is under stress. (Gene Ontology, GO_0097165)
Link: http://amigo.geneontology.org/amigo/term/GO:0097165
Set type: cellular component
Association: gene-cellular component associations from curated gene annotations
Measurement: association by literature curation

Genes (8):
DHX9, EIF4A1, HSF1, RBFOX1, PKP1, TIA1, SUMO1, SYMPK
